# PLIN2

Organism: Homo sapiens
Source: Harmonizome dataset Pathway Commons Protein-Protein Interactions
Set type: interacting protein
Association: protein-protein associations from low-throughput or high-throughput protein-protein interaction data
Measurement: association by data aggregation

perilipin 2. The protein encoded by this gene belongs to the perilipin family, members of which coat intracellular lipid storage droplets. This protein is associated with the lipid globule surface membrane material, and maybe involved in development and maintenance of adipose tissue. However, it is not restricted to adipocytes as previously thought, but is found in a wide range of cultured cell lines, including fibroblasts, endothelial and epithelial cells, and tissues, such as lactating mammary gland, adrenal cortex, Sertoli and Leydig cells, and hepatocytes in alcoholic liver cirrhosis, suggesting that it may serve as a marker of lipid accumulation in diverse cell types and diseases. Alternatively spliced transcript variants have been found for this gene. [provided by RefSeq, Mar 2011] (NCBI Entrez Gene Database, 123)

Genes (7):
APOB ABHD5 UBC ARF1 XDH MAPK10 BTN1A1

Link: http://www.ncbi.nlm.nih.gov/gene/123
